Relations of Homo sapiens CCP110 in curated interaction databases, through Pathway Commons

CCP110 interacts with A2ML1 (IntAct) [PMID 35709258]; ACOT11 (IntAct) [PMID 35709258]; ACTR3 (BioGRID) [PMID 22261722]; AGBL4 (BioGRID) [PMID 36674791]; AMOT (BioGRID) [PMID 34079125]; ANAPC2 (BioGRID) [PMID 34079125]; AP2B1 (BioGRID) [PMID 34079125]; APOD (IntAct) [PMID 35709258]; ARPC2 (BioGRID) [PMID 22261722]; ARSB (IntAct) [PMID 35709258]; ATG16L1 (BioGRID) [PMID 37689310]; ATG7 (BioGRID) [PMID 33961781]; ATXN2L (IntAct) [PMID 35709258]; B2M (IntAct) [PMID 28169297]; B4GALT2 (BioGRID) [PMID 33961781]; BCLAF1 (IntAct) [PMID 35709258]; BPNT1 (IntAct) [PMID 18694559]; BSND (BioGRID) [PMID 33961781]; C1orf35 (IntAct) [PMID 35709258]; C4A (IntAct) [PMID 35709258]; C9orf78 (IntAct) [PMID 35709258]; CALM1 (BioGRID) [PMID 16760425, 26638075, 27173435, 35271311]; CALM2 (IntAct/BioGRID) [PMID 16760425, 17719545, 18694559, 26638075, 27173435, 35271311]; CALM3 (BioGRID) [PMID 16760425, 26638075, 27173435, 35271311]; CAMSAP2 (BioGRID) [PMID 34079125].
CCP110 interacts with CAND1 (BioGRID) [PMID 22261722]; CARNMT1 (IntAct) [PMID 35709258]; CAT (IntAct) [PMID 35709258]; CCAR1 (IntAct) [PMID 35709258]; CCDC14 (IntAct/BioGRID) [PMID 26496610]; CCDC61 (IntAct) [PMID 35709258]; CCDC68 (IntAct) [PMID 28422092]; CCDC77 (IntAct) [PMID 35709258]; CCNA2 (IntAct/DIP) [PMID 20596027]; CCNF (IntAct/DIP/BioGRID) [PMID 20596027, 22441691, 22632967, 23486064, 30254149, 35813202 and 1 more]; CDC16 (IntAct/BioGRID) [PMID 28514442, 33961781]; CDK1 (BioGRID) [PMID 12361598]; CDK2 (BioGRID) [PMID 12361598]; CDK5RAP2 (BioGRID) [PMID 34079125]; CDKN1B (DIP) [PMID 20596027]; CENPJ (IntAct/BioGRID) [PMID 20531387, 24613305, 26496610, 26638075]; CEP104 (IntAct/BioGRID) [PMID 26638075]; CEP120 (IntAct/BioGRID) [PMID 26638075]; CEP128 (IntAct/BioGRID) [PMID 26638075]; CEP131 (IntAct) [PMID 35709258]; CEP135 (IntAct/BioGRID) [PMID 26638075, 34079125]; CEP162 (IntAct/BioGRID) [PMID 26638075]; CEP290 (IntAct/BioGRID) [PMID 18694559, 21620453, 22261722, 22441691, 24421332, 26638075]; CEP76 (IntAct/BioGRID) [PMID 21620453, 22261722, 22441691, 24421332, 26638075]; CEP78 (BioGRID) [PMID 28242748].
CCP110 interacts with CEP97 (IntAct/BioGRID) [PMID 17719545, 18694559, 21620453, 22261722, 22441691, 23486064 and 5 more]; CETN1 (IntAct/BioGRID) [PMID 16760425, 18694559]; CETN2 (IntAct) [PMID 16760425, 35709258]; CETN3 (IntAct) [PMID 35709258]; CFAP184 (BioGRID) [PMID 33961781]; CIAO1 (BioGRID) [PMID 37689310]; CIAO2A (BioGRID) [PMID 33961781]; CLEC16A (BioGRID) [PMID 36538041]; CMAS (IntAct) [PMID 35709258]; CNOT9 (BioGRID) [PMID 29395067]; CNTROB (BioGRID) [PMID 29440264]; COPS6 (BioGRID) [PMID 21145461]; CPVL (IntAct) [PMID 35709258]; CRK (IntAct/BioGRID) [PMID 26638075]; CRMP1 (IntAct) [PMID 35709258]; CROCC (IntAct) [PMID 35709258]; CSTB (IntAct) [PMID 35709258]; CTSC (IntAct) [PMID 35709258]; CUL1 (DIP) [PMID 20596027]; CYP51A1 (BioGRID) [PMID 35271311]; DCAF1 (BioGRID) [PMID 28242748]; DCAF10 (IntAct) [PMID 18694559]; DCD (IntAct) [PMID 35709258]; DCX (IntAct) [PMID 35709258]; DDB1 (BioGRID) [PMID 28242748].
CCP110 interacts with DDX17 (IntAct) [PMID 35709258]; DDX41 (IntAct) [PMID 35709258]; DHDH (BioGRID) [PMID 33961781]; DSG1 (IntAct) [PMID 35709258]; DVL1 (IntAct/BioGRID) [PMID 26638075]; DYNLT1 (BioGRID) [PMID 26638075]; DYRK2 (BioGRID) [PMID 28242748]; EGLN3 (IntAct/BioGRID) [PMID 26972000]; EIF4A3 (IntAct) [PMID 35709258]; ELAVL1 (IntAct/BioGRID) [PMID 19322201, 35709258]; ELAVL2 (IntAct) [PMID 35709258]; EPDR1 (IntAct) [PMID 35709258]; EPHA7 (IntAct) [PMID 35709258]; EZH2 (BioGRID) [PMID 27634302]; FLOT2 (BioGRID) [PMID 22261722]; FMR1 (IntAct) [PMID 35709258]; FTL (BioGRID) [PMID 33961781]; FUS (IntAct) [PMID 35709258]; FXR1 (IntAct) [PMID 35709258]; GGH (IntAct) [PMID 35709258]; GOLGA1 (BioGRID) [PMID 34079125]; GPI (BioGRID) [PMID 22261722]; GRN (IntAct) [PMID 35709258]; GSK3A (BioGRID) [PMID 36779422]; GSK3B (IntAct/BioGRID) [PMID 29568061, 36779422].
CCP110 interacts with GYS1 (IntAct) [PMID 35709258]; HAUS6 (IntAct/BioGRID) [PMID 26638075]; HDAC2 (IntAct) [PMID 35709258]; HERC2 (BioGRID) [PMID 22261722]; HES6 (BioGRID) [PMID 33961781]; HEXB (IntAct) [PMID 35709258]; HEXIM1 (BioGRID) [PMID 29845934]; HNF4A (BIND) [PMID 14988562]; HOOK2 (IntAct) [PMID 34882091]; HRAS (IntAct) [PMID 30194290]; HSPA4 (BioGRID) [PMID 35271311]; HSPA9 (IntAct) [PMID 35709258]; HTATSF1 (IntAct) [PMID 18694559]; IGF2BP1 (IntAct) [PMID 35709258]; IGF2BP2 (IntAct/BioGRID) [PMID 26638075, 35709258]; IGF2BP3 (IntAct) [PMID 35709258]; ILF3 (IntAct) [PMID 35709258]; INA (IntAct) [PMID 35709258]; INF2 (BioGRID) [PMID 33961781]; JADE2 (BioGRID) [PMID 26186194]; JPT2 (IntAct) [PMID 35709258]; KHDRBS1 (IntAct) [PMID 35709258]; KIAA0586 (IntAct) [PMID 24421332]; KIAA0753 (BioGRID) [PMID 24613305]; KIF14 (IntAct) [PMID 35709258].
CCP110 interacts with KIF23 (IntAct) [PMID 35709258]; KIF24 (IntAct/BioGRID) [PMID 21620453, 24421332, 33961781, 35709258]; KIF2A (IntAct) [PMID 35709258]; KLHL34 (BioGRID) [PMID 33961781]; KPNA4 (IntAct) [PMID 35709258]; KRAS (IntAct) [PMID 30194290]; KRT18 (BioGRID) [PMID 34079125]; KRT2 (BioGRID) [PMID 33961781]; KRT38 (BioGRID) [PMID 33961781]; KRT8 (BioGRID) [PMID 34079125]; LAMTOR1 (BioGRID) [PMID 34079125]; LARP1 (IntAct) [PMID 35709258]; LATS1 (IntAct/BioGRID) [PMID 24255178, 34079125]; LATS2 (BioGRID) [PMID 24255178]; LMNA (IntAct) [PMID 35709258]; LMNB1 (BioGRID) [PMID 35271311]; LRRC40 (IntAct) [PMID 35709258]; LTF (IntAct) [PMID 35709258]; LURAP1 (BioGRID) [PMID 33961781]; LYN (BioGRID) [PMID 22261722]; LZTS2 (BioGRID) [PMID 29395067]; MAGEA9 (BioGRID) [PMID 33961781]; MAGEA9B (BioGRID) [PMID 33961781]; MAGOHB (IntAct) [PMID 35709258]; MAP2 (IntAct) [PMID 18694559].
CCP110 interacts with MAP4 (BioGRID) [PMID 35271311]; MAP7D3 (IntAct/BioGRID) [PMID 26638075]; MAPRE3 (BioGRID) [PMID 34079125]; MED4 (IntAct/BioGRID) [PMID 25281560]; MIB1 (IntAct/BioGRID) [PMID 31462741, 35709258]; MOV10 (BioGRID) [PMID 22658674]; MPZ (IntAct) [PMID 16760425]; MRFAP1L1 (BioGRID) [PMID 33961781]; MTA1 (IntAct) [PMID 35709258]; MTHFD2 (IntAct) [PMID 35709258]; MTUS2 (IntAct/BioGRID) [PMID 28514442, 33961781]; MYH10 (IntAct) [PMID 35709258]; MYO5A (IntAct) [PMID 35709258]; MZT1 (IntAct) [PMID 35709258]; MZT2A (IntAct) [PMID 35709258]; MZT2B (IntAct) [PMID 35709258]; NCAPG2 (IntAct/BioGRID) [PMID 27173435]; NCAPH (IntAct/BioGRID) [PMID 26638075]; NCAPH2 (IntAct/BioGRID) [PMID 27173435]; NDC80 (BioGRID) [PMID 34079125]; NEDD1 (IntAct/BioGRID) [PMID 26638075, 27173435, 33961781]; NEURL4 (IntAct/BioGRID) [PMID 22261722, 22441691, 23486064, 29426014]; NINL (IntAct/BioGRID) [PMID 26638075]; NLK (IntAct/BioGRID) [PMID 23602568]; NME7 (IntAct) [PMID 35709258].
CCP110 interacts with NONO (IntAct) [PMID 35709258]; NRAS (IntAct/BioGRID) [PMID 30194290]; NTRK1 (BioGRID) [PMID 25921289]; NUFIP2 (IntAct) [PMID 35709258]; NUP50 (IntAct) [PMID 35709258]; ODF2 (IntAct/BioGRID) [PMID 26638075]; PABPC4 (IntAct) [PMID 35709258]; PABPN1 (IntAct) [PMID 35709258]; PALLD (IntAct) [PMID 35709258]; PCM1 (IntAct/BioGRID) [PMID 24421332, 26638075, 34079125, 35709258]; PCNT (IntAct) [PMID 18694559]; PGAM5 (IntAct) [PMID 35709258]; PIP (IntAct) [PMID 35709258]; PIPSL (BioGRID) [PMID 33961781]; PLEKHA4 (BioGRID) [PMID 31091453]; PLEKHG7 (BioGRID) [PMID 33961781]; PNMA1 (IntAct) [PMID 16760425]; PNMA2 (BioGRID) [PMID 33961781]; PNN (IntAct) [PMID 35709258]; POLR2C (BioGRID) [PMID 34079125]; PRCP (IntAct) [PMID 35709258]; PRDX2 (IntAct) [PMID 35709258]; PRH1 (IntAct) [PMID 35709258]; PRH2 (IntAct) [PMID 35709258]; PRKD1 (IntAct/BioGRID) [PMID 31980649].
CCP110 interacts with PRMT3 (IntAct) [PMID 35709258]; PRP4K (IntAct) [PMID 35709258]; PRPF19 (BioGRID) [PMID 29395067]; PSPC1 (IntAct) [PMID 35709258]; PUF60 (IntAct) [PMID 35709258]; PWWP2A (IntAct) [PMID 35709258]; PXN (BioGRID) [PMID 34079125]; PYGB (IntAct) [PMID 35709258]; RAD18 (IntAct) [PMID 35709258]; RALY (IntAct) [PMID 35709258]; RBBP6 (IntAct) [PMID 35709258]; RBM39 (IntAct) [PMID 35709258]; RBM8A (IntAct) [PMID 35709258]; RET (BioGRID) [PMID 26638075, 34079125]; RHOV (BioGRID) [PMID 31871319]; RIOX1 (IntAct) [PMID 35709258]; RNF41 (BioGRID) [PMID 29560723]; RPGRIP1L (IntAct/BioGRID) [PMID 26638075]; RPL24 (IntAct) [PMID 35709258]; RPS2 (IntAct) [PMID 35709258]; RPS20 (IntAct) [PMID 35709258]; RYBP (IntAct/BioGRID) [PMID 34316702]; SAMD4B (BioGRID) [PMID 29395067]; SAP18 (IntAct) [PMID 35709258]; SASS6 (IntAct/BioGRID) [PMID 26638075, 34079125].
CCP110 interacts with SCHIP1 (IntAct) [PMID 20195357]; SENP3 (BioGRID) [PMID 33961781]; SEPTIN10 (BioGRID) [PMID 34079125]; SF3A2 (IntAct/BioGRID) [PMID 30021884]; SF3B3 (BioGRID) [PMID 33961781]; SFN (IntAct/BioGRID) [PMID 36931259]; SHKBP1 (IntAct) [PMID 35709258]; SHMT2 (BioGRID) [PMID 22658674]; SKAP1 (IntAct/BioGRID) [PMID 26186194, 28514442, 33961781]; SKP1 (DIP) [PMID 20596027]; SMARCB1 (IntAct) [PMID 30108113]; SMC2 (IntAct/BioGRID) [PMID 27173435]; SNAP23 (BioGRID) [PMID 22261722]; SNRPE (IntAct) [PMID 35709258]; SON (IntAct) [PMID 35709258]; SRRM1 (IntAct) [PMID 35709258]; SRRM2 (IntAct) [PMID 35709258]; SRSF1 (IntAct) [PMID 35709258]; SUGT1 (BioGRID) [PMID 24981860]; SULT1C4 (BioGRID) [PMID 33961781]; SUZ12 (BioGRID) [PMID 27634302]; SYNE3 (BioGRID) [PMID 34079125]; TCTE1 (IntAct) [PMID 26638075]; TFIP11 (IntAct) [PMID 16760425]; TFPT (BioGRID) [PMID 33961781].
CCP110 interacts with TGM3 (IntAct) [PMID 35709258]; THOC1 (IntAct) [PMID 35709258]; THOC2 (IntAct) [PMID 35709258]; THRAP3 (IntAct) [PMID 35709258]; TIPARP (BioGRID) [PMID 35439318]; TMEM263 (IntAct) [PMID 35709258]; TMOD1 (BioGRID) [PMID 34079125]; TNKS (IntAct) [PMID 22699936]; TPX2 (IntAct) [PMID 35709258]; TRA2B (IntAct) [PMID 35709258]; TRAK2 (BioGRID) [PMID 33961781]; TRIM21 (IntAct) [PMID 35709258]; TRIM36 (BioGRID) [PMID 34079125]; TRIM52 (BioGRID) [PMID 33961781]; TRMT61A (BioGRID) [PMID 33961781]; TUBA1A (IntAct) [PMID 27291054]; TUBA1B (BioGRID) [PMID 35271311]; TUBA4A (BioGRID) [PMID 33961781]; TUBB (BioGRID) [PMID 33961781]; TUBB3 (IntAct) [PMID 27291054]; TUBB4B (BioGRID) [PMID 35271311]; TUBG1 (IntAct/BioGRID) [PMID 12361598, 35709258]; TUBGCP2 (IntAct) [PMID 35709258]; TUBGCP3 (IntAct) [PMID 35709258]; TUBGCP4 (IntAct) [PMID 35709258].
CCP110 interacts with TUBGCP5 (IntAct) [PMID 35709258]; TUBGCP6 (IntAct) [PMID 35709258]; TWF1 (IntAct) [PMID 18694559]; UBE3A (IntAct) [PMID 29426014]; UBR5 (BioGRID) [PMID 28242748]; UNC45A (IntAct/BioGRID) [PMID 26638075]; UPF1 (IntAct) [PMID 35709258]; USP20 (BioGRID) [PMID 23486064]; USP33 (BioGRID) [PMID 23486064]; USP7 (BioGRID) [PMID 36243803]; VASP (BioGRID) [PMID 34079125]; VCL (BioGRID) [PMID 34079125]; VIM (BioGRID) [PMID 34079125]; VIRMA (IntAct) [PMID 35709258]; VPS35 (BioGRID) [PMID 35271311]; WASHC2A (IntAct/BioGRID) [PMID 26638075]; WTAP (IntAct) [PMID 35709258]; XPO1 (BioGRID) [PMID 26673895]; YWHAB (IntAct/BioGRID) [PMID 35271311, 36931259]; YWHAG (IntAct/BioGRID) [PMID 35271311, 36931259]; YWHAH (IntAct/BioGRID) [PMID 36931259]; YWHAQ (IntAct/BioGRID) [PMID 36931259]; YWHAZ (BioGRID) [PMID 36931259]; ZG16B (IntAct) [PMID 35709258]; ZNF609 (IntAct) [PMID 35709258].
CCP110 interacts with ZNRD2 (BioGRID) [PMID 22261722, 33961781]; ZRANB1 (BioGRID) [PMID 35944360]; ZYX (BioGRID) [PMID 34079125].
CCP110 is in a complex with CEP290 (CORUM) [PMID 18694559].